Currarino syndrome
Mus musculus, Alliance of Genome Resources disease annotations

A syndrome characterized by anorectal malformations, a presacral mass, and partial sacral agenesis with intact first sacral vertebra that has material basis in heterozygous mutation in HLXB9 on chromosome 7q36.3.

Identifier: DOID:0111546
Synonyms: Currarino triad
Parent terms: is a autosomal dominant disease; is a syndrome; is a syringomyelia; is a Digestive System Abnormalities
Evidence codes: IEA electronic annotation

Associated genes (1):
- Mnx1 (motor neuron and pancreas homeobox 1): implicated via orthology, IEA based on MNX1 (Hsa)
